# X-linked retinitis pigmentosa and sinorespiratory infections

Organism: Xenopus laevis
Source: Alliance of Genome Resources disease annotations
Evidence codes: IEA electronic annotation

A syndrome characterized by retinitis pigmentosa and recurrent respiratory infections with nasal ciliary abnormalities and hearing loss in some patients that has material basis in mutation in the RPGR gene on chromosome Xp11.4.

Associated genes (1):
- rpgr.S (retinitis pigmentosa GTPase regulator S homeolog): implicated via orthology, IEA based on RPGR (Hsa)

Identifier: DOID:0112124
Synonyms: primary ciliary dyskinesia-retinitis pigmentosa syndrome; RPSRDF; X-linked retinitis pigmentosa and sinorespiratory infections, with or without deafness
Parent terms: is a X-linked monogenic disease; is a retinitis pigmentosa; is a syndrome; is a Respiratory Tract Infections; is a Deafness
